Gene list: OXIDOREDUCTASE COMPLEX
Species: Homo sapiens
Database: Enrichr library COMPARTMENTS Curated 2025
Set type: proteins located in a subcellular compartment
Resource: https://compartments.jensenlab.org/Search

Genes (102):
- ABHD11 (abhydrolase domain containing 11)
- BCKDHA (branched chain keto acid dehydrogenase E1 subunit alpha)
- BCKDHB (branched chain keto acid dehydrogenase E1 subunit beta)
- BCKDK (branched chain keto acid dehydrogenase kinase)
- BCS1L (BCS1 ubiquinol-cytochrome c reductase complex chaperone)
- CBR4 (carbonyl reductase 4)
- CCNI (cyclin I)
- CYB5B (cytochrome b5 type B)
- CYB5R3 (cytochrome b5 reductase 3)
- CYBA (cytochrome b-245 alpha chain)
- CYBB (cytochrome b-245 beta chain)
- DBT (dihydrolipoamide branched chain transacylase E2)
- DLAT (dihydrolipoamide S-acetyltransferase)
- DLST (dihydrolipoamide S-succinyltransferase)
- DUOX1 (dual oxidase 1)
- DUOX2 (dual oxidase 2)
- ETFA (electron transfer flavoprotein subunit alpha)
- ETFB (electron transfer flavoprotein subunit beta)
- GCSH (glycine cleavage system protein H)
- GLDC (glycine decarboxylase)
- GLYAT (glycine-N-acyltransferase)
- HSD17B8 (hydroxysteroid 17-beta dehydrogenase 8)
- IDH3A (isocitrate dehydrogenase (NAD(+)) 3 catalytic subunit alpha)
- IDH3B (isocitrate dehydrogenase (NAD(+)) 3 non-catalytic subunit beta)
- IDH3G (isocitrate dehydrogenase (NAD(+)) 3 non-catalytic subunit gamma)
- KGD4 (alpha-ketoglutarate dehydrogenase subunit 4)
- LDHA (lactate dehydrogenase A)
- LDHAL6B (lactate dehydrogenase A like 6B)
- LDHC (lactate dehydrogenase C)
- LDHD (lactate dehydrogenase D)
- METTL3 (methyltransferase 3, N6-adenosine-methyltransferase complex catalytic subunit)
- METTL4 (methyltransferase 4, N6-adenosine)
- MTARC1 (mitochondrial amidoxime reducing component 1)
- NCF1 (neutrophil cytosolic factor 1)
- NCF2 (neutrophil cytosolic factor 2)
- NCF4 (neutrophil cytosolic factor 4)
- NCOA3 (nuclear receptor coactivator 3)
- NDUFA1 (NADH:ubiquinone oxidoreductase subunit A1)
- NDUFA10 (NADH:ubiquinone oxidoreductase subunit A10)
- NDUFA11 (NADH:ubiquinone oxidoreductase subunit A11)
- NDUFA12 (NADH:ubiquinone oxidoreductase subunit A12)
- NDUFA13 (NADH:ubiquinone oxidoreductase subunit A13)
- NDUFA2 (NADH:ubiquinone oxidoreductase subunit A2)
- NDUFA3 (NADH:ubiquinone oxidoreductase subunit A3)
- NDUFA5 (NADH:ubiquinone oxidoreductase subunit A5)
- NDUFA6 (NADH:ubiquinone oxidoreductase subunit A6)
- NDUFA7 (NADH:ubiquinone oxidoreductase subunit A7)
- NDUFA8 (NADH:ubiquinone oxidoreductase subunit A8)
- NDUFA9 (NADH:ubiquinone oxidoreductase subunit A9)
- NDUFAB1 (NADH:ubiquinone oxidoreductase subunit AB1)
- NDUFB1 (NADH:ubiquinone oxidoreductase subunit B1)
- NDUFB10 (NADH:ubiquinone oxidoreductase subunit B10)
- NDUFB11 (NADH:ubiquinone oxidoreductase subunit B11)
- NDUFB2 (NADH:ubiquinone oxidoreductase subunit B2)
- NDUFB3 (NADH:ubiquinone oxidoreductase subunit B3)
- NDUFB4 (NADH:ubiquinone oxidoreductase subunit B4)
- NDUFB5 (NADH:ubiquinone oxidoreductase subunit B5)
- NDUFB6 (NADH:ubiquinone oxidoreductase subunit B6)
- NDUFB7 (NADH:ubiquinone oxidoreductase subunit B7)
- NDUFB8 (NADH:ubiquinone oxidoreductase subunit B8)
- NDUFB9 (NADH:ubiquinone oxidoreductase subunit B9)
- NDUFC1 (NADH:ubiquinone oxidoreductase subunit C1)
- NDUFC2 (NADH:ubiquinone oxidoreductase subunit C2)
- NDUFC2-KCTD14 (NDUFC2-KCTD14 readthrough)
- NDUFS1 (NADH:ubiquinone oxidoreductase core subunit S1)
- NDUFS2 (NADH:ubiquinone oxidoreductase core subunit S2)
- NDUFS3 (NADH:ubiquinone oxidoreductase core subunit S3)
- NDUFS4 (NADH:ubiquinone oxidoreductase subunit S4)
- NDUFS5 (NADH:ubiquinone oxidoreductase subunit S5)
- NDUFS6 (NADH:ubiquinone oxidoreductase subunit S6)
- NDUFS7 (NADH:ubiquinone oxidoreductase core subunit S7)
- NDUFS8 (NADH:ubiquinone oxidoreductase core subunit S8)
- NDUFV1 (NADH:ubiquinone oxidoreductase core subunit V1)
- NDUFV2 (NADH:ubiquinone oxidoreductase core subunit V2)
- NDUFV3 (NADH:ubiquinone oxidoreductase subunit V3)
- NOX1 (NADPH oxidase 1)
- NOX3 (NADPH oxidase 3)
- NOX4 (NADPH oxidase 4)
- NOX5 (NADPH oxidase 5)
- NOXA1 (NADPH oxidase activator 1)
- NOXO1 (NADPH oxidase organizer 1)
- OGDH (oxoglutarate dehydrogenase)
- OGDHL (oxoglutarate dehydrogenase L)
- P4HB (prolyl 4-hydroxylase subunit beta)
- PDHA1 (pyruvate dehydrogenase E1 subunit alpha 1)
- PDHA2 (pyruvate dehydrogenase E1 subunit alpha 2)
- PDHB (pyruvate dehydrogenase E1 subunit beta)
- PDHX (pyruvate dehydrogenase complex component X)
- PDK2 (pyruvate dehydrogenase kinase 2)
- RAC2 (Rac family small GTPase 2)
- RNASE1 (ribonuclease A family member 1, pancreatic)
- RRM1 (ribonucleotide reductase catalytic subunit M1)
- RRM2 (ribonucleotide reductase regulatory subunit M2)
- RRM2B (ribonucleotide reductase regulatory TP53 inducible subunit M2B)
- UQCR10 (ubiquinol-cytochrome c reductase, complex III subunit X)
- UQCRB (ubiquinol-cytochrome c reductase binding protein)
- UQCRC2 (ubiquinol-cytochrome c reductase core protein 2)
- UQCRFS1 (ubiquinol-cytochrome c reductase, Rieske iron-sulfur polypeptide 1)
- UQCRH (ubiquinol-cytochrome c reductase hinge protein)
- UQCRHL (ubiquinol-cytochrome c reductase hinge protein like)
- UQCRQ (ubiquinol-cytochrome c reductase complex III subunit VII)
- WDR93 (WD repeat domain 93)
